Organism: Homo sapiens
Source: Harmonizome dataset CTD Gene-Chemical Interactions
Set type: chemical
Association: gene-chemical associations by manual literature curation
Measurement: association by literature curation

Genes (53):
- ALDH1L2 (aldehyde dehydrogenase 1 family member L2)
- RPLP0 (ribosomal protein lateral stalk subunit P0)
- MAPK1 (mitogen-activated protein kinase 1)
- MAPK8 (mitogen-activated protein kinase 8)
- ARNT (aryl hydrocarbon receptor nuclear translocator)
- SUCLG2 (succinate-CoA ligase GDP-forming subunit beta)
- KHK (ketohexokinase)
- GSR (glutathione-disulfide reductase)
- HSPD1 (heat shock protein family D (Hsp60) member 1)
- APCS (amyloid P component, serum)
- H3-4 (H3.4 histone, cluster member)
- RGN (regucalcin)
- KRT17 (keratin 17)
- HIF1A (hypoxia inducible factor 1 subunit alpha)
- HIBADH (3-hydroxyisobutyrate dehydrogenase)
- PDHB (pyruvate dehydrogenase E1 subunit beta)
- ATP5F1B (ATP synthase F1 subunit beta)
- GC (GC vitamin D binding protein)
- HPT (hypoparathyroidism)
- KRT16 (keratin 16)
- CAT (catalase)
- PARK7 (Parkinsonism associated deglycase)
- PHB1 (prohibitin 1)
- PPARG (peroxisome proliferator activated receptor gamma)
- APOA1 (apolipoprotein A1)
- VCP (valosin containing protein)
- HACL1 (2-hydroxyacyl-CoA lyase 1)
- PCCA (propionyl-CoA carboxylase subunit alpha)
- FKRP (fukutin related protein)
- FGG (fibrinogen gamma chain)
- G6PD (glucose-6-phosphate dehydrogenase)
- AHSG (alpha 2-HS glycoprotein)
- DDAH1 (dimethylarginine dimethylaminohydrolase 1)
- DBT (dihydrolipoamide branched chain transacylase E2)
- SERPINC1 (serpin family C member 1)
- FBP1 (fructose-bisphosphatase 1)
- IL6 (interleukin 6)
- MDH1 (malate dehydrogenase 1)
- BCKDHB (branched chain keto acid dehydrogenase E1 subunit beta)
- HAAO (3-hydroxyanthranilate 3,4-dioxygenase)
- KNG1 (kininogen 1)
- TP53 (tumor protein p53)
- CASP3 (caspase 3)
- HP (haptoglobin)
- CCT5 (chaperonin containing TCP1 subunit 5)
- KRT18 (keratin 18)
- MAP2K7 (mitogen-activated protein kinase kinase 7)
- PARP1 (poly(ADP-ribose) polymerase 1)
- ECH1 (enoyl-CoA hydratase 1)
- TKFC (triokinase and FMN cyclase)
- KRT10 (keratin 10)
- UQCRC1 (ubiquinol-cytochrome c reductase core protein 1)
- FGB (fibrinogen beta chain)

Gene set: potassium chromate(VI)
Link: http://ctdbase.org/detail.go?type=chem&acc=C027373
